Gene class: Elevated expression in Smooth muscle cells (cell type)
Species: Homo sapiens
Database: Human Protein Atlas

Genes (385):
- AARD: (cell type enhanced, 39.8 nCPM)
- ABCA1: (cell type enhanced, 486.4 nCPM)
- ABCC9: (cell type enhanced, 144.3 nCPM)
- ACOT4 (acyl-CoA thioesterase 4): (cell type enhanced, 2.6 nCPM)
- ACTA1: (cell type enhanced, 278.1 nCPM)
- ACTA2: (cell type enhanced, 7700.3 nCPM)
- ACTC1 (actin alpha cardiac muscle 1): (group enriched, 644.4 nCPM)
- ACTG2: (group enriched, 5914.1 nCPM)
- ACTN1 (actinin alpha 1): (cell type enhanced, 947.7 nCPM)
- ADAM19: (cell type enhanced, 192.7 nCPM)
- ADAM33: (cell type enhanced, 68.4 nCPM)
- ADAMTS1: (cell type enhanced, 356.9 nCPM)
- ADAMTS4: (cell type enhanced, 152.2 nCPM)
- ADAMTS8: (cell type enhanced, 25.8 nCPM)
- ADARB1: (cell type enhanced, 185.4 nCPM)
- ADGRA2: (cell type enhanced, 46.1 nCPM)
- ADGRG7: (cell type enhanced, 13.0 nCPM)
- ADISSP: (cell type enhanced, 145.0 nCPM)
- ADRA1A: (cell type enhanced, 205.3 nCPM)
- ADRA2C: (cell type enhanced, 40.6 nCPM)
- AEBP1: (cell type enhanced, 109.2 nCPM)
- AHNAK2: (cell type enhanced, 134.8 nCPM)
- AKAP12: (cell type enhanced, 885.7 nCPM)
- ALDH1B1: (cell type enhanced, 184.0 nCPM)
- AMIGO2: (cell type enhanced, 60.2 nCPM)
- ANGPTL2: (cell type enhanced, 67.8 nCPM)
- ANKRD65: (cell type enhanced, 41.6 nCPM)
- AOC3: (cell type enhanced, 117.4 nCPM)
- AQP1: (cell type enhanced, 141.5 nCPM)
- ARHGEF25: (cell type enhanced, 5.1 nCPM)
- ARID5A: (cell type enhanced, 271.2 nCPM)
- ARID5B: (cell type enhanced, 969.6 nCPM)
- ARMCX1: (cell type enhanced, 78.4 nCPM)
- ASB2: (cell type enhanced, 1.6 nCPM)
- ASB5: (cell type enhanced, 106.9 nCPM)
- ATF3: (cell type enhanced, 1236.3 nCPM)
- ATP2B4: (cell type enhanced, 476.1 nCPM)
- BAG2: (cell type enhanced, 203.3 nCPM)
- BAG3: (cell type enhanced, 299.5 nCPM)
- BCHE: (cell type enhanced, 173.5 nCPM)
- BIN1: (cell type enhanced, 159.7 nCPM)
- BOC: (cell type enhanced, 146.1 nCPM)
- BTG2: (cell type enhanced, 1231.6 nCPM)
- C11orf96: (group enriched, 18.4 nCPM)
- C1QTNF2: (cell type enhanced, 16.0 nCPM)
- C3orf70: (cell type enhanced, 143.3 nCPM)
- CACNA1H: (cell type enhanced, 33.0 nCPM)
- CALD1 (caldesmon 1): (cell type enhanced, 4434.5 nCPM)
- CASQ2: (cell type enhanced, 134.7 nCPM)
- CAV1: (cell type enhanced, 1110.3 nCPM)
- CAVIN1: (cell type enhanced, 433.8 nCPM)
- CAVIN3: (cell type enhanced, 243.1 nCPM)
- CBX6: (cell type enhanced, 152.6 nCPM)
- CCDC102A: (cell type enhanced, 27.2 nCPM)
- CCDC107 (coiled-coil domain containing 107): (cell type enhanced, 261.1 nCPM)
- CCL2: (cell type enhanced, 926.1 nCPM)
- CCN1 (cellular communication network factor 1): (cell type enhanced, 678.9 nCPM)
- CCN2: (cell type enhanced, 350.2 nCPM)
- CCND2: (cell type enhanced, 40.1 nCPM)
- CD81 (CD81 molecule): (cell type enhanced, 1084.9 nCPM)
- CDKN1A: (cell type enhanced, 568.5 nCPM)
- CEBPD: (cell type enhanced, 1324.7 nCPM)
- CES1: (cell type enhanced, 9.5 nCPM)
- CFL2: (cell type enhanced, 373.7 nCPM)
- CH25H: (cell type enhanced, 40.2 nCPM)
- CHRM2: (cell type enhanced, 101.1 nCPM)
- CHRM3: (cell type enhanced, 548.1 nCPM)
- CKB: (cell type enhanced, 1464.7 nCPM)
- CLEC3A: (cell type enhanced, 11.9 nCPM)
- CLIC4: (cell type enhanced, 835.4 nCPM)
- CNN1: (cell type enhanced, 2790.8 nCPM)
- CNRIP1: (cell type enhanced, 75.8 nCPM)
- CNTNAP1: (cell type enhanced, 22.5 nCPM)
- COL12A1: (cell type enhanced, 157.4 nCPM)
- COL19A1: (cell type enhanced, 175.6 nCPM)
- COL4A1: (cell type enhanced, 428.2 nCPM)
- COL4A2: (cell type enhanced, 733.6 nCPM)
- COL4A6: (cell type enhanced, 143.3 nCPM)
- COL6A1: (cell type enhanced, 336.0 nCPM)
- COL6A2: (group enriched, 797.3 nCPM)
- COL6A3: (cell type enhanced, 144.2 nCPM)
- COPZ2: (cell type enhanced, 51.8 nCPM)
- COX7A1 (cytochrome c oxidase subunit 7A1): (cell type enhanced, 277.7 nCPM)
- CPNE6: (cell type enhanced, 8.6 nCPM)
- CPXM2: (cell type enhanced, 88.7 nCPM)
- CRISPLD2: (cell type enhanced, 856.6 nCPM)
- CRTAP: (cell type enhanced, 169.7 nCPM)
- CSPG4: (cell type enhanced, 63.8 nCPM)
- CSRP1: (cell type enhanced, 2898.2 nCPM)
- CTF1 (cardiotrophin 1): (cell type enhanced, 21.4 nCPM)
- CTPS1: (cell type enhanced, 94.1 nCPM)
- CYP1B1: (cell type enhanced, 153.4 nCPM)
- DACT3: (cell type enhanced, 57.9 nCPM)
- DAND5: (cell type enhanced, 7.8 nCPM)
- DCD: (cell type enriched, 114.3 nCPM)
- DCHS1: (cell type enhanced, 15.2 nCPM)
- DES: (group enriched, 7110.7 nCPM)
- DIRAS1: (cell type enhanced, 12.7 nCPM)
- DMPK: (cell type enhanced, 112.7 nCPM)
- DNAJB5: (cell type enhanced, 37.7 nCPM)
- DPYSL3: (cell type enhanced, 351.1 nCPM)
- DSTN: (cell type enhanced, 3354.9 nCPM)
- DUSP1: (cell type enhanced, 2354.6 nCPM)
- EDNRA: (cell type enhanced, 81.2 nCPM)
- EFEMP2: (cell type enhanced, 70.3 nCPM)
- EMILIN1: (cell type enhanced, 135.7 nCPM)
- EMX2: (cell type enhanced, 113.0 nCPM)
- EN1: (cell type enhanced, 36.4 nCPM)
- ENAH: (cell type enhanced, 693.4 nCPM)
- ENSG00000285655: (cell type enhanced, 3.0 nCPM)
- ENSG00000285880: (cell type enhanced, 3.1 nCPM)
- ENSG00000286143: (cell type enhanced, 1.3 nCPM)
- ENTREP1: (cell type enhanced, 459.6 nCPM)
- EOGT: (cell type enhanced, 105.9 nCPM)
- EPHA7: (cell type enhanced, 88.6 nCPM)
- EPHX4: (cell type enhanced, 12.1 nCPM)
- FBXL22: (cell type enhanced, 85.7 nCPM)
- FBXO32: (cell type enhanced, 473.4 nCPM)
- FERMT2: (cell type enhanced, 536.9 nCPM)
- FGF7: (cell type enhanced, 166.5 nCPM)
- FGFR1 (fibroblast growth factor receptor 1): (cell type enhanced, 279.1 nCPM)
- FHL1: (cell type enhanced, 799.0 nCPM)
- FHL3: (cell type enhanced, 87.7 nCPM)
- FILIP1: (cell type enhanced, 653.5 nCPM)
- FLNA: (cell type enhanced, 2255.7 nCPM)
- FLNC (filamin C): (group enriched, 273.4 nCPM)
- FN1: (cell type enhanced, 1068.6 nCPM)
- FOXD1: (cell type enhanced, 7.9 nCPM)
- FOXF1: (group enriched, 32.5 nCPM)
- FOXL2: (cell type enhanced, 14.3 nCPM)
- FOXL2NB: (cell type enhanced, 7.3 nCPM)
- FXYD6: (cell type enhanced, 4.8 nCPM)
- FZD7: (cell type enhanced, 29.6 nCPM)
- GADD45B: (cell type enhanced, 1588.3 nCPM)
- GAL3ST3: (cell type enhanced, 3.7 nCPM)
- GAS1: (cell type enhanced, 48.6 nCPM)
- GAS6: (cell type enhanced, 307.0 nCPM)
- GATA5: (cell type enhanced, 23.5 nCPM)
- GCOM1: (cell type enhanced, 8.7 nCPM)
- GEM: (cell type enhanced, 414.1 nCPM)
- GFRA4: (cell type enhanced, 2.7 nCPM)
- GJC1: (cell type enhanced, 75.0 nCPM)
- GPR161: (cell type enhanced, 36.3 nCPM)
- HACD1: (cell type enhanced, 102.4 nCPM)
- HAND1: (cell type enriched, 12.3 nCPM)
- HAND2: (cell type enhanced, 53.6 nCPM)
- HCFC1R1: (cell type enhanced, 188.3 nCPM)
- HGF (hepatocyte growth factor): (cell type enhanced, 40.7 nCPM)
- HOXA11 (homeobox A11): (cell type enhanced, 9.4 nCPM)
- HOXA13: (cell type enhanced, 13.2 nCPM)
- HOXA5: (cell type enhanced, 1.6 nCPM)
- HOXA7: (cell type enhanced, 34.8 nCPM)
- HOXC11: (cell type enhanced, 5.2 nCPM)
- HOXC4: (cell type enhanced, 16.6 nCPM)
- HOXC6 (homeobox C6): (cell type enhanced, 3.2 nCPM)
- HOXC8: (cell type enhanced, 4.4 nCPM)
- HOXC9: (cell type enhanced, 9.0 nCPM)
- HPSE2: (cell type enhanced, 330.2 nCPM)
- HSPB6: (cell type enhanced, 264.8 nCPM)
- HSPB7: (cell type enhanced, 81.1 nCPM)
- HSPB8: (cell type enhanced, 319.0 nCPM)
- HSPG2: (cell type enhanced, 261.7 nCPM)
- HTRA3: (cell type enhanced, 24.7 nCPM)
- ID4: (cell type enhanced, 467.8 nCPM)
- IER5L: (cell type enhanced, 103.1 nCPM)
- IGFBPL1: (cell type enhanced, 9.1 nCPM)
- IL17B: (cell type enhanced, 9.6 nCPM)
- IL31RA: (cell type enhanced, 7.9 nCPM)
- ILK (integrin linked kinase): (cell type enhanced, 502.4 nCPM)
- IRAG1: (cell type enhanced, 64.2 nCPM)
- IRF1: (cell type enhanced, 567.8 nCPM)
- ITGA1: (cell type enhanced, 257.8 nCPM)
- ITGA5: (cell type enhanced, 675.2 nCPM)
- ITGA8: (cell type enhanced, 222.3 nCPM)
- ITGB1BP2: (cell type enhanced, 5.0 nCPM)
- ITIH5: (cell type enhanced, 206.0 nCPM)
- JCAD: (cell type enhanced, 50.2 nCPM)
- JMJD7-PLA2G4B: (cell type enhanced, 2.8 nCPM)
- JPH2: (cell type enhanced, 263.6 nCPM)
- JUNB: (cell type enhanced, 3169.9 nCPM)
- KANK2: (cell type enhanced, 367.9 nCPM)
- KCNE4: (cell type enhanced, 140.6 nCPM)
- KCNG1: (cell type enhanced, 17.3 nCPM)
- KCNJ8: (cell type enhanced, 21.0 nCPM)
- KCNMB1: (cell type enhanced, 229.0 nCPM)
- KCTD15: (cell type enhanced, 29.6 nCPM)
- KLF10: (cell type enhanced, 247.3 nCPM)
- KLF14: (cell type enhanced, 1.9 nCPM)
- KLF2: (cell type enhanced, 627.9 nCPM)
- LAMA4 (laminin subunit alpha 4): (cell type enhanced, 401.6 nCPM)
- LGALS1: (cell type enhanced, 3074.6 nCPM)
- LGI2: (cell type enhanced, 33.5 nCPM)
- LIMS2: (cell type enhanced, 212.5 nCPM)
- LIPT1: (cell type enhanced, 2.9 nCPM)
- LMCD1: (cell type enhanced, 1089.9 nCPM)
- LMOD1: (cell type enhanced, 698.6 nCPM)
- LOXL1: (cell type enhanced, 53.3 nCPM)
- LOXL2: (cell type enhanced, 101.7 nCPM)
- LPP: (cell type enhanced, 3744.0 nCPM)
- LRFN5 (leucine rich repeat and fibronectin type III domain containing 5): (cell type enhanced, 171.3 nCPM)
- LRRN4CL: (cell type enhanced, 22.4 nCPM)
- LSM11: (cell type enhanced, 20.0 nCPM)
- MAMDC2: (cell type enhanced, 142.1 nCPM)
- MAOB: (cell type enhanced, 174.6 nCPM)
- MAP1B: (cell type enhanced, 599.9 nCPM)
- MAP3K20: (cell type enhanced, 506.8 nCPM)
- MAT2A: (cell type enhanced, 296.5 nCPM)
- MCAM: (cell type enhanced, 290.4 nCPM)
- MEIS3: (cell type enhanced, 59.3 nCPM)
- MFAP4: (cell type enhanced, 238.5 nCPM)
- MFGE8: (cell type enhanced, 271.5 nCPM)
- MGP: (cell type enhanced, 1796.0 nCPM)
- MICAL1: (cell type enhanced, 66.6 nCPM)
- MLLT11: (cell type enhanced, 43.3 nCPM)
- MMP23B: (cell type enhanced, 4.1 nCPM)
- MMP3: (cell type enhanced, 27.1 nCPM)
- MOB2: (cell type enhanced, 140.9 nCPM)
- MRGPRF: (cell type enhanced, 157.5 nCPM)
- MRGPRX3 (MAS related GPR family member X3): (cell type enhanced, 2.6 nCPM)
- MSANTD3-TMEFF1: (cell type enhanced, 7.2 nCPM)
- MSRB2: (cell type enhanced, 198.7 nCPM)
- MSRB3: (cell type enhanced, 523.8 nCPM)
- MSTN: (cell type enhanced, 13.1 nCPM)
- MXRA7 (matrix remodeling associated 7): (cell type enhanced, 172.5 nCPM)
- MYADM: (cell type enhanced, 318.2 nCPM)
- MYC: (cell type enhanced, 266.7 nCPM)
- MYH11: (group enriched, 1993.2 nCPM)
- MYL6: (cell type enhanced, 5059.4 nCPM)
- MYL9: (cell type enhanced, 6679.7 nCPM)
- MYLK: (cell type enhanced, 5303.5 nCPM)
- MYOCD: (group enriched, 311.9 nCPM)
- NAP1L5: (cell type enhanced, 31.3 nCPM)
- NCKAP1L: (cell type enhanced, 99.0 nCPM)
- NCS1: (cell type enhanced, 150.9 nCPM)
- NES: (cell type enhanced, 51.8 nCPM)
- NEXN: (cell type enhanced, 498.8 nCPM)
- NFIL3: (cell type enhanced, 285.7 nCPM)
- NGF: (cell type enhanced, 38.4 nCPM)
- NID1 (nidogen 1): (cell type enhanced, 186.6 nCPM)
- NME4: (cell type enhanced, 255.4 nCPM)
- NPAS4: (cell type enhanced, 6.7 nCPM)
- NR2F1: (cell type enhanced, 109.4 nCPM)
- NRN1: (cell type enhanced, 140.5 nCPM)
- NRP2: (cell type enhanced, 215.8 nCPM)
- NT5DC3: (cell type enhanced, 130.2 nCPM)
- NTF3: (cell type enhanced, 50.7 nCPM)
- NTN1: (cell type enhanced, 260.8 nCPM)
- NUDT11: (cell type enhanced, 12.6 nCPM)
- NXPH3: (cell type enhanced, 29.8 nCPM)
- OLFML2A: (cell type enhanced, 31.0 nCPM)
- OLFML3: (cell type enhanced, 69.5 nCPM)
- OSMR: (cell type enhanced, 416.3 nCPM)
- OSR1: (cell type enhanced, 20.2 nCPM)
- OSR2: (cell type enhanced, 114.8 nCPM)
- P2RX1: (cell type enhanced, 253.8 nCPM)
- P2RX2: (cell type enhanced, 2.7 nCPM)
- PACSIN3: (cell type enhanced, 65.9 nCPM)
- PALLD: (cell type enhanced, 1507.4 nCPM)
- PARVA: (cell type enhanced, 385.7 nCPM)
- PBXIP1: (cell type enhanced, 169.6 nCPM)
- PCDH7: (cell type enhanced, 759.4 nCPM)
- PCDHB4: (cell type enhanced, 10.1 nCPM)
- PCP4: (cell type enhanced, 1761.7 nCPM)
- PDE1B: (cell type enhanced, 23.4 nCPM)
- PDLIM3 (PDZ and LIM domain 3): (cell type enhanced, 1114.2 nCPM)
- PDLIM4: (cell type enhanced, 215.1 nCPM)
- PDLIM7: (cell type enhanced, 511.7 nCPM)
- PDZRN4 (PDZ domain containing ring finger 4): (cell type enhanced, 496.1 nCPM)
- PGM5: (cell type enhanced, 501.8 nCPM)
- PGR: (cell type enhanced, 106.1 nCPM)
- PHYHIP: (cell type enhanced, 38.7 nCPM)
- PI15: (cell type enhanced, 84.5 nCPM)
- PITX2: (cell type enhanced, 27.6 nCPM)
- PKDCC: (cell type enhanced, 87.5 nCPM)
- PKIG (cAMP-dependent protein kinase inhibitor gamma): (cell type enhanced, 334.8 nCPM)
- PLA2G2C: (cell type enhanced, 30.6 nCPM)
- PLEKHO1 (pleckstrin homology domain containing O1): (cell type enhanced, 349.4 nCPM)
- PLN: (cell type enhanced, 561.2 nCPM)
- PNCK: (cell type enhanced, 89.6 nCPM)
- POPDC1: (cell type enhanced, 23.9 nCPM)
- POPDC2: (group enriched, 88.2 nCPM)
- POSTN: (cell type enhanced, 129.0 nCPM)
- PPP1R12A: (cell type enhanced, 1027.3 nCPM)
- PPP1R14A: (cell type enhanced, 956.9 nCPM)
- PRDM6: (cell type enhanced, 78.6 nCPM)
- PRELP: (cell type enhanced, 129.8 nCPM)
- PRRX1: (cell type enhanced, 187.4 nCPM)
- PRUNE2: (cell type enhanced, 1016.3 nCPM)
- PSD: (cell type enhanced, 146.5 nCPM)
- PTGFRN: (cell type enhanced, 80.8 nCPM)
- PTGIS: (cell type enhanced, 205.2 nCPM)
- PTGS1 (prostaglandin-endoperoxide synthase 1): (cell type enhanced, 174.0 nCPM)
- PTMS: (cell type enhanced, 619.5 nCPM)
- PYGB: (cell type enhanced, 174.5 nCPM)
- RAB23: (cell type enhanced, 106.4 nCPM)
- RAB34: (cell type enhanced, 125.3 nCPM)
- RAMP1: (cell type enhanced, 816.6 nCPM)
- RANBP3L: (cell type enhanced, 116.4 nCPM)
- RASD2: (cell type enhanced, 8.9 nCPM)
- RASL11A: (cell type enhanced, 62.0 nCPM)
- RASL12: (cell type enhanced, 170.5 nCPM)
- RBFOX3: (group enriched, 392.3 nCPM)
- RBPMS: (cell type enhanced, 1117.0 nCPM)
- RBPMS2: (cell type enhanced, 125.9 nCPM)
- RGS16: (cell type enhanced, 179.7 nCPM)
- RGS2: (cell type enhanced, 602.5 nCPM)
- RIMS3: (cell type enhanced, 14.8 nCPM)
- RNF122: (cell type enhanced, 109.9 nCPM)
- ROR2: (cell type enhanced, 252.6 nCPM)
- RRAS: (cell type enhanced, 218.0 nCPM)
- RSPO1: (cell type enhanced, 19.0 nCPM)
- S1PR3 (sphingosine-1-phosphate receptor 3): (cell type enhanced, 45.3 nCPM)
- SAMD11 (sterile alpha motif domain containing 11): (cell type enhanced, 47.4 nCPM)
- SAMD4A: (cell type enhanced, 1341.3 nCPM)
- SBSPON: (cell type enhanced, 111.0 nCPM)
- SCARA3: (cell type enhanced, 64.0 nCPM)
- SCRG1: (cell type enhanced, 52.9 nCPM)
- SCX: (cell type enhanced, 69.3 nCPM)
- SELENOM: (cell type enhanced, 1485.5 nCPM)
- SEMA3A: (cell type enhanced, 178.6 nCPM)
- SEMA3E: (cell type enhanced, 94.7 nCPM)
- SERPINH1: (cell type enhanced, 208.7 nCPM)
- SERTM1: (cell type enhanced, 94.5 nCPM)
- SFRP4: (cell type enhanced, 93.2 nCPM)
- SH3BGRL: (cell type enhanced, 620.5 nCPM)
- SHISAL1: (cell type enhanced, 19.5 nCPM)
- SLC22A3: (cell type enhanced, 151.6 nCPM)
- SLC2A4: (cell type enhanced, 3.4 nCPM)
- SLC9B2: (cell type enhanced, 134.2 nCPM)
- SLITRK3: (cell type enhanced, 10.7 nCPM)
- SLMAP (sarcolemma associated protein): (cell type enhanced, 909.7 nCPM)
- SMG8: (cell type enhanced, 3.2 nCPM)
- SMIM10 (small integral membrane protein 10): (cell type enhanced, 38.1 nCPM)
- SMOC2 (SPARC related modular calcium binding 2): (cell type enhanced, 242.7 nCPM)
- SMTN: (cell type enriched, 1281.2 nCPM)
- SNAPC2: (cell type enhanced, 47.1 nCPM)
- SNTB2: (cell type enhanced, 161.0 nCPM)
- SOCS3 (suppressor of cytokine signaling 3): (cell type enhanced, 597.8 nCPM)
- SORBS1: (cell type enhanced, 2332.4 nCPM)
- SPARCL1: (cell type enhanced, 1882.3 nCPM)
- SPEG: (cell type enhanced, 122.3 nCPM)
- SPEGNB: (cell type enhanced, 8.1 nCPM)
- SSC5D: (cell type enhanced, 28.4 nCPM)
- SSPN: (cell type enhanced, 165.4 nCPM)
- STOM: (cell type enhanced, 481.7 nCPM)
- STON1-GTF2A1L: (cell type enhanced, 32.0 nCPM)
- SVIL: (cell type enhanced, 2168.5 nCPM)
- SYNM: (cell type enhanced, 1015.0 nCPM)
- SYNPO2: (cell type enhanced, 2284.8 nCPM)
- TACR2: (cell type enhanced, 43.6 nCPM)
- TAGLN: (cell type enhanced, 13251.0 nCPM)
- TBX18: (cell type enhanced, 30.1 nCPM)
- TBX4: (cell type enhanced, 4.3 nCPM)
- TCEAL1: (cell type enhanced, 238.6 nCPM)
- TCEAL2: (cell type enhanced, 96.0 nCPM)
- TCEAL3: (cell type enhanced, 319.4 nCPM)
- TCEAL4: (cell type enhanced, 967.7 nCPM)
- TCEAL6: (cell type enhanced, 18.5 nCPM)
- TCEAL7: (cell type enhanced, 30.7 nCPM)
- TCF21 (transcription factor 21): (cell type enhanced, 56.0 nCPM)
- TCF23: (cell type enhanced, 18.3 nCPM)
- TEAD3: (cell type enhanced, 105.1 nCPM)
- TGFB1I1: (cell type enhanced, 438.8 nCPM)
- TGFB2: (cell type enhanced, 123.4 nCPM)
- THBS1: (cell type enhanced, 472.1 nCPM)
- TIPE3: (cell type enhanced, 102.0 nCPM)
- TMEM119: (cell type enhanced, 8.1 nCPM)
- TMEM200B: (cell type enhanced, 10.9 nCPM)
- TMEM35A: (cell type enhanced, 34.1 nCPM)
- TMEM47: (cell type enhanced, 130.6 nCPM)
- TNC: (cell type enhanced, 691.0 nCPM)
- TNFRSF12A: (cell type enhanced, 301.3 nCPM)
- TNS1: (cell type enhanced, 594.4 nCPM)
- TPM1: (cell type enhanced, 5778.4 nCPM)
- TPM2: (cell type enhanced, 8892.0 nCPM)
- TSPAN18 (tetraspanin 18): (cell type enhanced, 50.8 nCPM)
- TSPAN2: (cell type enhanced, 178.9 nCPM)
- TUBA1A: (cell type enhanced, 701.4 nCPM)
- TUBB6: (cell type enhanced, 326.6 nCPM)
- TWIST1: (cell type enhanced, 59.3 nCPM)
- TWIST2: (cell type enhanced, 5.7 nCPM)
- VWA1: (cell type enhanced, 133.1 nCPM)
- WFDC1 (WAP four-disulfide core domain 1): (cell type enhanced, 137.6 nCPM)
- ZCCHC12: (group enriched, 349.0 nCPM)
- ZCCHC24: (cell type enhanced, 116.4 nCPM)
